GO term: antioxidant activity
Species: Mus musculus
Database: Gene Ontology annotations
Description: Inhibition of the reactions brought about by dioxygen (O2) or peroxides. Usually the antioxidant is effective because it can itself be more easily oxidized than the substance protected. The term is often applied to components that can trap free radicals, thereby breaking the chain reaction that normally leads to extensive biological damage.
Identifier: GO:0016209
Parent terms: is a molecular_function
Child terms with annotated genes: glutathione-disulfide reductase (NADPH) activity (1); peroxidase activity (54); superoxide dismutase activity (5); thioredoxin-disulfide reductase (NADPH) activity (6); sulfiredoxin activity (2); glutathione dehydrogenase (ascorbate) activity (3)
Aspect: molecular function
Evidence codes: IBA biological aspect of ancestor; IDA direct assay; IEA electronic annotation; IMP mutant phenotype; ISO sequence orthology; ISS sequence or structural similarity

Genes annotated directly (6):
- Ambp (alpha 1 microglobulin/bikunin precursor): enables, ISO
- Apom (apolipoprotein M): enables, IDA PMID:22204862; IEA; ISO
- Prdx5 (peroxiredoxin 5): enables, ISO; ISS PMID:10514471
- Prxl2a (peroxiredoxin like 2A): enables, IBA; ISO
- Trp53inp1 (transformation related protein 53 inducible nuclear protein 1): enables, IMP PMID:19118006
- Ubiad1 (UbiA prenyltransferase domain containing 1): enables, ISS; IEA; ISO

Genes annotated directly: enables, IEA; ISO (6):
Fabp1, Selenos, Apoa4, Apoe, Cat, Prdx2

Genes annotated directly: enables, IEA (6):
- Cygb (cytoglobin)
- Prdx6 (peroxiredoxin 6)
- Prdx4 (peroxiredoxin 4)
- Prdx1 (peroxiredoxin 1)
- Prdx6b (peroxiredoxin 6B)
- Prdx3 (peroxiredoxin 3)

Further genes annotated to more specific terms (59):
- Gstm5 (glutathione S-transferase, mu 5)
- Gsta3 (glutathione S-transferase, alpha 3)
- Ltc4s (leukotriene C4 synthase)
- Hbb-b2 (hemoglobin, beta adult minor chain)
- Gpx4 (glutathione peroxidase 4)
- Txnrd2 (thioredoxin reductase 2)
- Gstp3 (glutathione S-transferase pi 3)
- Gstp2 (glutathione S-transferase, pi 2)
- Mgst3 (microsomal glutathione S-transferase 3)
- Gstt1 (glutathione S-transferase, theta 1)
- Lpo (lactoperoxidase)
- Nqo1 (NAD(P)H dehydrogenase, quinone 1)
- Gstm7 (glutathione S-transferase, mu 7)
- Gstt2 (glutathione S-transferase, theta 2)
- Gpx2 (glutathione peroxidase 2)
- Hbb-b1 (hemoglobin, beta adult major chain)
- Txnrd3 (thioredoxin reductase 3)
- Duox2 (dual oxidase 2)
- Ptgs1 (prostaglandin-endoperoxide synthase 1)
- Gsta2 (glutathione S-transferase, alpha 2 (Yc2))
- Gpx5 (glutathione peroxidase 5)
- Gpx1 (glutathione peroxidase 1)
- Upk3bl (uroplakin 3B-like)
- Nxn (nucleoredoxin)
- Gstk1 (glutathione S-transferase kappa 1)
- Clic1 (chloride intracellular channel 1)
- Txndc17 (thioredoxin domain containing 17)
- Gsto2 (glutathione S-transferase omega 2)
- Gpx6 (glutathione peroxidase 6)
- Ptges (prostaglandin E synthase)
- Gsta5 (glutathione S-transferase alpha 5)
- Sod2 (superoxide dismutase 2, mitochondrial)
- Gpx3 (glutathione peroxidase 3)
- Sod3 (superoxide dismutase 3, extracellular)
- Selenot (selenoprotein T)
- Srxn1 (sulfiredoxin 1 homolog (S. cerevisiae))
- Epx (eosinophil peroxidase)
- Gsr (glutathione reductase)
- Sesn2 (sestrin 2)
- Gpx7 (glutathione peroxidase 7)
- Mb (myoglobin)
- Ptgs2 (prostaglandin-endoperoxide synthase 2)
- Gsta1 (glutathione S-transferase, alpha 1 (Ya))
- Hbb-bh2 (hemoglobin beta, bh2)
- Sod1 (superoxide dismutase 1, soluble)
- Tpo (thyroid peroxidase)
- Gpx8 (glutathione peroxidase 8 (putative))
- Mgst1 (microsomal glutathione S-transferase 1)
- Txnrd1 (thioredoxin reductase 1)
- Pxdn (peroxidasin)
- Mgst2 (microsomal glutathione S-transferase 2)
- Gsto1 (glutathione S-transferase omega 1)
- Cp (ceruloplasmin)
- Park7 (Parkinson disease (autosomal recessive, early onset) 7)
- Alox5ap (arachidonate 5-lipoxygenase activating protein)
- Mpo (myeloperoxidase)
- Gstp1 (glutathione S-transferase, pi 1)
- Txndc2 (thioredoxin domain containing 2 (spermatozoa))
- Hba-a1 (hemoglobin alpha, adult chain 1)
